Organism: Canis lupus familiaris
Source: Gene Ontology annotations
Aspect: biological process
Evidence codes: IBA biological aspect of ancestor; IEA electronic annotation

Genes annotated directly (2):
- GK5: involved in, IBA; IEA
- GK2: involved in, IBA; IEA

Genes annotated directly: involved in, IEA (14):
- A0A8I3N6R7
- GDE1 (glycerophosphodiester phosphodiesterase 1)
- GK
- COQ3 (coenzyme Q3, methyltransferase)
- GDPD5 (glycerophosphodiester phosphodiesterase domain containing 5)
- ANGPTL3 (angiopoietin like 3)
- TKFC (triokinase and FMN cyclase)
- GPCPD1 (glycerophosphocholine phosphodiesterase 1)
- GDPD2 (glycerophosphodiester phosphodiesterase domain containing 2)
- SHPK (sedoheptulokinase)
- COQ2 (coenzyme Q2, polyprenyltransferase)
- GDPD4 (glycerophosphodiester phosphodiesterase domain containing 4)
- GDPD3 (glycerophosphodiester phosphodiesterase domain containing 3)
- GDPD1 (glycerophosphodiester phosphodiesterase domain containing 1)

Further genes annotated to more specific terms (2):
- PGP (phosphoglycolate phosphatase)
- TPI1 (triosephosphate isomerase 1)

GO term: glycerol metabolic process
The chemical reactions and pathways involving glycerol, 1,2,3-propanetriol, a sweet, hygroscopic, viscous liquid, widely distributed in nature as a constituent of many lipids.
Identifier: GO:0006071
Synonyms: glycerol metabolism
Parent terms: is a carbohydrate metabolic process; is a polyol metabolic process
Child terms with annotated genes: glycerol biosynthetic process (1); glycerol catabolic process (5)
